autosomal recessive nonsyndromic deafness 114
Rattus norvegicus, Alliance of Genome Resources disease annotations

An autosomal recessive nonsyndromic deafness characterized by congenital profound sensorineural hearing loss that has material basis in homozygous or compound heterozygous mutation in the GRAP gene on chromosome 17p11.2.

Identifier: DOID:0111642
Synonyms: autosomal recessive deafness 114; DFNB114; hearing loss, autosomal recessive 114
Parent terms: is a autosomal recessive nonsyndromic deafness
Evidence codes: IEA electronic annotation

Associated genes (2):
- Grap (GRB2-related adaptor protein): implicated via orthology, IEA based on GRAP (Hsa)
- Grb2 (growth factor receptor bound protein 2): implicated via orthology, IEA based on drk (Dme)
